# AGCUUAU

Organism: Rattus norvegicus
Source: miEAA, miRBase Seed family mature

microRNAs (1):
- rno-miR-21-5p
